CHEMBL448246
Homo sapiens, DSigDB

Evidence: ChEMBL activity

Targets (7):
- ADAM8 (ADAM metallopeptidase domain 8)
- MMP3 (matrix metallopeptidase 3)
- MMP8 (matrix metallopeptidase 8)
- MMP10 (matrix metallopeptidase 10)
- MMP2 (matrix metallopeptidase 2)
- MMP12 (matrix metallopeptidase 12)
- MMP9 (matrix metallopeptidase 9)
